Organism: Saccharomyces cerevisiae S288C
Source: Gene Ontology annotations
Aspect: biological process
Evidence codes: IBA biological aspect of ancestor; IDA direct assay; IMP mutant phenotype

Genes annotated directly (6):
- CBF5 (pseudouridine synthase CBF5): involved in, IMP PMID:25192136; IMP PMID:25219674; IBA
- DEG1 (pseudouridine synthase DEG1): involved in, IMP PMID:25192136; IBA
- PUS1 (pseudouridine synthase PUS1): involved in, IMP PMID:25192136; IMP PMID:25219674; IBA
- PUS2 (pseudouridine synthase PUS2): involved in, IMP PMID:25192136; IBA
- PUS4 (pseudouridine synthase PUS4): involved in, IMP PMID:25192136; IMP (has input TEF2) PMID:25219674; IMP (has input MPM1) PMID:25219674; IMP (has input ICL2) PMID:25219674; 1 more
- PUS7 (pseudouridine synthase PUS7): involved in, IMP PMID:25192136; IMP (has input SPI1) PMID:25219674; IDA PMID:35058356

GO term: mRNA pseudouridine synthesis
The intramolecular conversion of uridine to pseudouridine in an mRNA molecule.
Identifier: GO:1990481
Synonyms: mRNA pseudouridylation
Parent terms: is a pseudouridine synthesis; is a mRNA modification
